Organism: Homo sapiens
Source: ChEA3 tissue library, innate immunity
Content: genes co-expressed with the factor in samples of this tissue

Co-expressed genes (300):
RBFOX2, NRCAM, SHC3, NR2F2, SEMA6A, DDAH1, MAPK10, TSPAN5, ABI2, TUSC3, PTPRD, FAM171B, MAGI1, SLC35F1, KIF5C, DAB1, GRIA4, SGCB, DZIP1, KIAA1549L, MEGF10, FRRS1L, MAP2, EPB41L4B, CASK,
ANK2, SGCE, SV2A, SPTBN1, PTPRZ1, PCDH7, KIAA1549, SMARCA1, GRIA1, CXADR, NLGN4X, PCDH10, CPE, NFASC, ROBO1, NCKAP1, SERTAD4, AGAP1, ATP1A2, MMP16, CNTN1, PGAP4, SYT1, GPM6A, FMN2,
TCAF1, CACNA2D1, FAM171A1, NCAM2, WASF3, YES1, WNK3, DLG5, ADGRB3, CDH2, NAP1L3, MID1, ADGRL3, LAMA2, PAK3, IL17RD, PNMA8A, USP22, DPP10, DCLK2, TMEFF2, FZD3, PARD3, NOVA1, GRIA3,
STK39, CHL1, PNMA2, FSTL5, SCN3A, ADGRL2, ST8SIA1, KIAA0408, PEG3, PARD3B, CSRNP3, RP3-403A15.5, MAP9, FNBP1L, SORBS1, ZIC1, IRS1, SYT11, SOX9, NOL4, PAM, DCLK1, YAP1, CDC42BPA, ATAD1,
PDZRN3, CASD1, ZFYVE9, GPM6B, PIP4K2B, MCF2L, ASXL3, ID4, ZEB1, MN1, CNTN4, NUDT3, GNG2, PTN, UNC5D, MYH10, SOX11, PTPRG, PPFIA2, NMNAT2, KIF3A, RGMB, WNT3, ROBO2, PCDHB2,
CRMP1, TEAD1, CTNND2, TTC3, TMEM178B, POU3F3, POU3F2, KIF3C, TSPAN6, PROM1, MBOAT2, MYO16, CBX1, NPAS3, ZNF532, DLG2, GRIN2B, FAT3, NFIX, DCX, TRIM2, CD24, SCD5, PPP1R3C, FAT4,
ELAVL2, CLIP3, SNAP91, RP11-382A20.3, VAT1L, ARHGAP35, PIK3R3, PTPN11, SCN3B, TJP1, NEO1, MAP6, MARK1, TMEM35A, DPYSL5, CACHD1, CPLX2, DACH1, INA, NUDT11, CAP2, SCHIP1, AMOTL1, RCN2, PGAP1,
RAB3C, SYT13, SEPTIN11, FHOD3, RAB6B, MYEF2, JAM2, NLGN3, DPYSL3, NAP1L2, LDB2, CCDC102B, POU3F4, NOVA2, KIF5A, MAP1B, JAM3, MAGI3, SOBP, VANGL2, MYT1L, ARHGAP21, IGDCC4, SLC4A4, HTATSF1,
FEZ1, HMGN1, GLI3, SDK1, SCRN1, LRCH2, B3GALNT1, FABP7, ST8SIA2, PFN2, IRX2, SNAP25, PLS3, FLRT3, REEP1, TUB, LIFR, PHF21B, DNER, SPRY1, LRRC4C, ZIC3, MAGEF1, ARK2C, CASTOR3P,
NDFIP1, GRID2, ADCY1, NREP, MLLT11, SLAIN1, CNN3, PAX3, NDRG4, PTPN21, RNF182, ARHGEF25, MORN4, SLC25A4, TUBB2B, SCN2A, NRXN1, SLITRK1, UNC13A, RFX4, CNR1, ZNF711, LRIG1, MOXD1, PRICKLE2,
GPRASP2, NTM, ARL10, NBEA, NAP1L1, PCDHGB7, SLC17A6, POU4F1, STOX2, CCDC184, C14orf132, NOS1AP, CLVS2, PCDHA6, AFDN, TRIB2, ZNF536, GPR161, LRP4, COL4A5, FIBIN, EBF2, PCDHGB6, GRIA2, AFAP1,
KIF26B, PTPN13, CADPS, SCAMP1, ZNF423, KLHL23, EFNB2, ELAVL4, NUAK1, AP2B1, TENM2, PCDHB10, TMEM132C, PHYHIPL, SOX1, GNAI1, PLXNB1, ZIC4, CORO2B, NCBP2, TMTC4, PLPPR4, DIRAS3, ADAM23, PLPPR5

Transcription factor: ETV1 (ETS variant transcription factor 1)
